# heme transmembrane transport

Organism: Mus musculus
Source: Gene Ontology annotations
Aspect: biological process
Evidence codes: IEA electronic annotation; ISO sequence orthology; ISS sequence or structural similarity

The process in which heme, any compound of iron complexed in a porphyrin (tetrapyrrole) ring, is transported from one side of a membrane to the other by means of some agent such as a transporter or pore.

Genes annotated directly (2):
- Abcb6 (ATP-binding cassette, sub-family B member 6): involved in, ISS; IEA; ISO
- Abcc5 (ATP-binding cassette, sub-family C member 5): involved in, ISS; IEA; ISO

Further genes annotated to more specific terms (1):
Slc48a1

Identifier: GO:0035351
Synonyms: heme membrane transport
Parent terms: is a heme transport; is a iron ion transmembrane transport
Child terms with annotated genes: heme export from vacuole to cytoplasm (1)
